# protein peptidyl-prolyl isomerization

Organism: Macaca mulatta
Source: Gene Ontology annotations
Aspect: biological process
Evidence codes: ISS sequence or structural similarity

The modification of a protein by cis-trans isomerization of a proline residue.

Genes annotated directly (1):
- PPIA (peptidylprolyl isomerase A): involved in, ISS

Identifier: GO:0000413
Synonyms: protein proline isomerization
Parent terms: is a peptidyl-proline modification
